microRNA set: GO0008035 high density lipoprotein particle binding
Species: Mus musculus
Database: miEAA, miRWalk GO mature

microRNAs (3):
- mmu-miR-124-3p
- mmu-miR-181a-5p
- mmu-miR-30e-5p
